# GO0035412 regulation of catenin import into nucleus

Organism: Homo sapiens
Source: miEAA, miRWalk GO mature

microRNAs (14):
- hsa-miR-142-3p
- hsa-miR-192-5p
- hsa-miR-484
- hsa-miR-128-3p
- hsa-miR-215-5p
- hsa-miR-940
- hsa-miR-21-5p
- hsa-miR-320a-3p
- hsa-miR-335-5p
- hsa-miR-92a-3p
- hsa-miR-769-3p
- hsa-miR-145-5p
- hsa-miR-320c
- hsa-miR-124-3p
